abnormal eye anterior chamber morphology
Mus musculus, Mouse Genome Informatics, Mammalian Phenotype annotations of single-gene genotypes

any structural anomaly of the space in the eye, filled with aqueous humor, and bounded anteriorly by the cornea and a small portion of the sclera and posteriorly by a small portion of the ciliary body, the iris, and part of the crystalline lens

Identifier: MP:0005205
Synonyms: eye anterior chamber abnormalities
Parent terms: is a abnormal anterior eye segment morphology
Child terms with annotated genes: abnormal aqueous humor (3); enlarged eye anterior chamber (4); absent eye anterior chamber (6); abnormal eye anterior chamber depth (63); hypopyon (1)

Genes whose perturbation gives this phenotype (12):
- Bcar3 (breast cancer anti-estrogen resistance 3): Bcar3<tm1Lern>/Bcar3<tm1Lern> PMID:19365570
- Col4a2 (collagen, type IV, alpha 2): Col4a2<ENU415>/Col4a2<+> PMID:17179069
- Col8a2 (collagen, type VIII, alpha 2): Col8a2<Aca23>/Col8a2<+> PMID:19578028; Col8a2<Aca23>/Col8a2<Aca23> PMID:19578028
- Foxe3 (forkhead box E3): Foxe3<tm1Mjam>/Foxe3<tm1Mjam> PMID:16199865
- Gnpat (glyceronephosphate O-acyltransferase): Gnpat<tm1Just>/Gnpat<tm1Just> PMID:12874108
- Loxl1 (lysyl oxidase-like 1): Loxl1<tm1Tili>/Loxl1<tm1Tili> PMID:24425853
- Lyst (lysosomal trafficking regulator): Lyst<bg-J>/Lyst<bg-J> PMID:19029039
- Mcph1 (microcephaly, primary autosomal recessive 1): Mcph1<tm1a(EUCOMM)Wtsi>/Mcph1<tm1a(EUCOMM)Wtsi> PMID:24652767
- Otx1 (orthodenticle homeobox 1): Otx1<tm1Sia>/Otx1<tm1Sia> PMID:9077465
- Pax6 (paired box 6): Pax6<Sey>/Pax6<+> PMID:11481423; Pax6<Sey-Neu>/Pax6<+> PMID:12714618; Pax6<132-14Neu>/Pax6<132-14Neu> PMID:9166583
- Pxdn (peroxidasin): Pxdn<mhdakta048>/Pxdn<mhdakta048> PMID:24895407
- Sh3pxd2b (SH3 and PX domains 2B): Sh3pxd2b<nee>/Sh3pxd2b<nee> PMID:21282566

Further genes annotated to more specific terms (67):
- Abhd15 (abhydrolase domain containing 15)
- Adamts10 (ADAM metallopeptidase with thrombospondin type 1 motif 10)
- Adgrg7 (adhesion G protein-coupled receptor G7)
- Ambra1 (autophagy/beclin 1 regulator 1)
- Arhgap24 (Rho GTPase activating protein 24)
- Bkgd (beta-keto-L-gulonate decarboxylase)
- Bmp4 (bone morphogenetic protein 4)
- Cbarp (calcium channel, voltage-dependent, beta subunit associated regulatory protein)
- Col8a1 (collagen, type VIII, alpha 1)
- Csf2rb (colony stimulating factor 2 receptor, beta, low-affinity (granulocyte-macrophage))
- Cstb (cystatin B)
- Ctsh (cathepsin H)
- Dact2 (dishevelled-binding antagonist of beta-catenin 2)
- Dhx40 (DEAH-box helicase 40)
- Ecrg4 (ECRG4 augurin precursor)
- Egr1 (early growth response 1)
- Erc1 (ELKS/RAB6-interacting/CAST family member 1)
- Fgf9 (fibroblast growth factor 9)
- Foxc1 (forkhead box C1)
- Fzd8 (frizzled class receptor 8)
- Gp6 (glycoprotein 6 platelet)
- Gpr101 (G protein-coupled receptor 101)
- Gpr108 (G protein-coupled receptor 108)
- Gucy1a1 (guanylate cyclase 1, soluble, alpha 1)
- Hibadh (3-hydroxyisobutyrate dehydrogenase)
- Il18rap (interleukin 18 receptor accessory protein)
- Kank1 (KN motif and ankyrin repeat domains 1)
- Limk2 (LIM domain kinase 2)
- Lmx1b (LIM homeobox transcription factor 1 beta)
- Myo1a (myosin IA)
- Nectin3 (nectin cell adhesion molecule 3)
- Nlrp2 (NLR family, pyrin domain containing 2)
- Nos2 (nitric oxide synthase 2, inducible)
- Nr1d1 (nuclear receptor subfamily 1, group D, member 1)
- Pcif1 (phosphorylated CTD interacting factor 1)
- Pde4dip (phosphodiesterase 4D interacting protein (myomegalin))
- Phf8 (PHD finger protein 8)
- Pigq (phosphatidylinositol glycan anchor biosynthesis, class Q)
- Pitx2 (paired-like homeodomain transcription factor 2)
- Plekhg3 (pleckstrin homology and RhoGEF domain containing G3)
- Podn (podocan)
- Prdm14 (PR domain containing 14)
- Prss56 (serine protease 56)
- Rad9a (RAD9 checkpoint clamp component A)
- Rasal3 (RAS protein activator like 3)
- Rd3 (retinal degeneration 3)
- Rnft2 (ring finger protein, transmembrane 2)
- Rock2 (Rho-associated coiled-coil containing protein kinase 2)
- Rpl7l1 (ribosomal protein L7-like 1)
- Rps6kc1 (ribosomal protein S6 kinase C1)
- Rspo1 (R-spondin 1)
- Rundc3b (RUN domain containing 3B)
- Sbk1 (SH3-binding kinase 1)
- Slc37a1 (solute carrier family 37 (glycerol-3-phosphate transporter), member 1)
- Syngr3 (synaptogyrin 3)
- Tdrd7 (tudor domain containing 7)
- Tead1 (TEA domain family member 1)
- Tgfa (transforming growth factor alpha)
- Tgfb2 (transforming growth factor, beta 2)
- Trpm6 (transient receptor potential cation channel, subfamily M, member 6)
- Ube3b (ubiquitin protein ligase E3B)
- Vars2 (valyl-tRNA synthetase 2, mitochondrial)
- Vps9d1 (VPS9 domain containing 1)
- Wbp1l (WW domain binding protein 1 like)
- Wdr45 (WD repeat domain 45)
- Zfp469 (zinc finger protein 469)
- Zfp930 (zinc finger protein 930)
